GTEx eQTL 2025
Organism: Homo sapiens
Source: Harmonizome
Significance values for all gene-SNP pairs testing likelihood that SNP affects gene expression

chr9_136490639_T_C_b38: INPP5E
  SNP on Chromosome 9 (Genotype Tissue Expression, rs10870075)
chr21_37094239_C_T_b38: TTC3
  SNP on Chromosome 21 (Genotype Tissue Expression, rs2835597)
chr22_42031945_C_T_b38: NAGA
  SNP on Chromosome 22 (Genotype Tissue Expression, rs133348)
chr22_42102200_C_T_b38: SMDT1
  SNP on Chromosome 22 (Genotype Tissue Expression, rs12157818)
chr21_42532031_T_C_b38: SLC37A1
  SNP on Chromosome 21 (Genotype Tissue Expression, rs228048)
chr4_148737417_A_AT_b38: NR3C2
  SNP on Chromosome 4 (Genotype Tissue Expression)
chrX_8171540_G_C_b38: VCX2
  SNP on Chromosome X (Genotype Tissue Expression, rs1869586)
chr17_70089406_T_G_b38: KCNJ16
  SNP on Chromosome 17 (Genotype Tissue Expression, rs11077471)
chr16_74630912_A_T_b38: RFWD3
  SNP on Chromosome 16 (Genotype Tissue Expression, rs7188880)
chr4_174530721_G_C_b38: HPGD
  SNP on Chromosome 4 (Genotype Tissue Expression, rs2332878)
chr12_54387685_C_G_b38: ZNF385A
  SNP on Chromosome 12 (Genotype Tissue Expression, rs2706250)
chr11_86694935_C_T_b38: PCDHGA5
  SNP on Chromosome 11 (Genotype Tissue Expression, rs11234745)
chr17_74371492_AC_A_b38: GPR142
  SNP on Chromosome 17 (Genotype Tissue Expression, rs34581404)
chr17_45942113_C_G_b38: LRRC37A3, LRRC37A2
  SNP on Chromosome 17 (Genotype Tissue Expression, rs62062768)
chr7_149878795_T_C_b38: ATP6V0E2
  SNP on Chromosome 7 (Genotype Tissue Expression, rs10246226)
chr1_39841226_T_C_b38: TRIT1
  SNP on Chromosome 1 (Genotype Tissue Expression, rs7315)
chr7_150826699_T_G_b38: AOC1
  SNP on Chromosome 7 (Genotype Tissue Expression, rs57756713)
chr17_1784606_C_T_b38: SMYD4
  SNP on Chromosome 17 (Genotype Tissue Expression, rs9893644)
chr4_56466348_A_G_b38: SRP72
  SNP on Chromosome 4 (Genotype Tissue Expression, rs4865103)
chr3_39406713_C_T_b38: RPSA
  SNP on Chromosome 3 (Genotype Tissue Expression, rs3772146)
chr2_99147797_GTATC_G_b38: TSGA10
  SNP on Chromosome 2 (Genotype Tissue Expression)
chr5_161684255_A_C_b38: GABRA6
  SNP on Chromosome 5 (Genotype Tissue Expression, rs1992646)
chr7_124732607_A_C_b38: GPR37
  SNP on Chromosome 7 (Genotype Tissue Expression, rs4463362)
chr8_42336930_T_C_b38: POLG2
  SNP on Chromosome 8 (Genotype Tissue Expression, rs7463029)
chr1_173729371_C_T_b38: ANKRD45
  SNP on Chromosome 1 (Genotype Tissue Expression, rs6425254)
chr4_169176034_T_C_b38: SH3RF1
  SNP on Chromosome 4 (Genotype Tissue Expression, rs2706732)
chr8_143939725_C_G_b38: PLEC
  SNP on Chromosome 8 (Genotype Tissue Expression, rs4073081)
chr6_18400042_C_T_b38: RNF144B
  SNP on Chromosome 6 (Genotype Tissue Expression, rs6459615)
chr16_75422044_T_C_b38: CFDP1
  SNP on Chromosome 16 (Genotype Tissue Expression, rs2865528)
chrX_152734231_G_C_b38: CSAG2, CSAG3
  SNP on Chromosome X (Genotype Tissue Expression, rs2515833)
